# abnormal nucleated erythrocyte cell number

Organism: Mus musculus
Source: Mouse Genome Informatics, Mammalian Phenotype annotations of single-gene genotypes

abnormal numbers of nucleated red blood cells at stages when these cells are normally replaced by mature, enucleated, red blood cells

Genes whose perturbation gives this phenotype (1):
- Diaph3 (diaphanous related formin 3): Diaph3<tm1.1Sna>/Diaph3<tm1.1Sna> PMID:24239357

Further genes annotated to more specific terms (47):
- Ank1 (ankyrin 1, erythroid)
- Capns1 (calpain, small subunit 1)
- Ccbe1 (collagen and calcium binding EGF domains 1)
- Cdk5rap3 (CDK5 regulatory subunit associated protein 3)
- Chordc1 (cysteine and histidine rich domain containing 1)
- Dhfr (dihydrofolate reductase)
- Dnase2a (deoxyribonuclease II alpha)
- Dph1 (diphthamide biosynthesis 1)
- E2f4 (E2F transcription factor 4)
- Fermt3 (fermitin family member 3)
- Hbb-b1 (hemoglobin, beta adult major chain)
- Ifng (interferon gamma)
- Igf2r (insulin-like growth factor 2 receptor)
- Ikzf1 (IKAROS family zinc finger 1)
- Il6st (interleukin 6 signal transducer)
- Jun (Jun proto-oncogene, AP-1 transcription factor subunit)
- Kat6a (K(lysine) acetyltransferase 6A)
- Klf1 (Kruppel-like transcription factor 1 (erythroid))
- Klf2 (Kruppel-like transcription factor 2 (lung))
- Lig1 (ligase I, DNA, ATP-dependent)
- Maea (macrophage erythroblast attacher)
- Med1 (mediator complex subunit 1)
- Myb (Myb proto-oncogene, transcription factor)
- Ncor1 (nuclear receptor co-repressor 1)
- Nfe2l1 (nuclear factor, erythroid derived 2,-like 1)
- Pcgf6 (polycomb group ring finger 6)
- Pdgfrb (platelet derived growth factor receptor, beta polypeptide)
- Pklr (pyruvate kinase liver and red blood cell)
- Pknox1 (Pbx/knotted 1 homeobox)
- Plvap (plasmalemma vesicle associated protein)
- Rb1 (RB transcriptional corepressor 1)
- Runx1 (runt related transcription factor 1)
- Runx2 (runt related transcription factor 2)
- Sin3b (transcriptional regulator, SIN3B (yeast))
- Slc20a1 (solute carrier family 20, member 1)
- Slc4a1 (solute carrier family 4 (anion exchanger), member 1)
- Slc4a4 (solute carrier family 4 (anion exchanger), member 4)
- Slc7a1 (solute carrier family 7 (cationic amino acid transporter, y+ system), member 1)
- Socs3 (suppressor of cytokine signaling 3)
- Spta1 (spectrin alpha, erythrocytic 1)
- Sptb (spectrin beta, erythrocytic)
- Tmcc2 (transmembrane and coiled-coil domains 2)
- Tmod3 (tropomodulin 3)
- Ttc7 (tetratricopeptide repeat domain 7)
- Ufl1 (UFM1 specific ligase 1)
- Zfand2b (zinc finger, AN1 type domain 2B)
- Zfp36l2 (zinc finger protein 36, C3H type-like 2)

Identifier: MP:0012397
Parent terms: is a abnormal erythrocyte morphology
Child terms with annotated genes: increased nucleated erythrocyte cell number (46); decreased nucleated erythrocyte cell number (1)
